Gene list: slc7a5
Organism: Homo sapiens
Source: Harmonizome dataset GeneRIF Biological Term Annotations
Set type: biological term
Association: gene-biological term associations from literature-supported statements describing functions of genes
Measurement: association by literature curation
solute carrier family 7 (amino acid transporter light chain, L system), member 5.  (NCBI Entrez Gene Database, 8140)

Genes (8):
CEACAM5, KRT5, MIR126, MUC1, NKX2-1, SLC7A5, TP63, TRIM29
